Organism: Homo sapiens
Source: miEAA, HMDD precursor

microRNAs (12):
- hsa-mir-122
- hsa-mir-1246
- hsa-mir-125a
- hsa-mir-205
- hsa-mir-4294
- hsa-mir-4476
- hsa-mir-4530
- hsa-mir-4644
- hsa-mir-6075
- hsa-mir-6799
- hsa-mir-6836
- hsa-mir-6880

microRNA set: Carcinoma, Biliary Tract
